Organism: Drosophila melanogaster
Source: FlyBase gene groups

Acyl-coa dehydrogenases (ACAD) (8):
- Acadvl (Acyl-CoA dehydrogenase very long chain)
- CG6638 (uncharacterized protein)
- Mcad (Medium-chain acyl-CoA dehydrogenase)
- Egm (Enigma)
- CG4860 (uncharacterized protein)
- CG9547 (uncharacterized protein)
- Arc42 (Activator-recruited cofactor subunit 42)
- CG3902 (uncharacterized protein)

Ch-ch oxidoreductases, nad or nadp as acceptor (OXRCHCHNAD) (10):
Dus1 CG16935 Dus3 Sc2 Dus4 CG7840 CG9471 CG11200 Dus2 su(r)

Ch-ch oxidoreductases, oxygen as acceptor (OXRCHCHO) (8):
- ACOX1 (acyl-CoA oxidase 1)
- Acox3 (Acyl-CoA oxidase 3)
- Acox57D-d (acyl-Coenzyme A oxidase at 57D distal)
- Acox57D-p (acyl-Coenzyme A oxidase at 57D proximal)
- CG17544 (uncharacterized protein)
- CG4586 (uncharacterized protein)
- Coprox (Coproporphyrinogen oxidase)
- Ppox (Protoporphyrinogen oxidase)

Ch-ch oxidoreductases, quinone as acceptor (OXRCHCHQ) (8):
SdhAL SdhD Dhod SdhC SdhCL SdhA SdhBL SdhB

Gene group: Ch-ch group oxidoreductases (OXRCHCH)
Identifier: FBgg0000992
Parent terms: subgroup of Oxidoreductases (OXR)
Child terms with annotated genes: Acyl-coa dehydrogenases (ACAD) (8); Ch-ch oxidoreductases, nad or nadp as acceptor (OXRCHCHNAD) (10); Ch-ch oxidoreductases, oxygen as acceptor (OXRCHCHO) (8); Ch-ch oxidoreductases, quinone as acceptor (OXRCHCHQ) (8)
